# dopamine metabolic process

Organism: Homo sapiens
Source: Harmonizome dataset GO Biological Process Annotations 2025
Set type: biological process
Association: gene-biological process associations from curated gene annotations
Measurement: association by literature curation

The chemical reactions and pathways involving dopamine, a catecholamine neurotransmitter and a metabolic precursor of noradrenaline and adrenaline. (Gene Ontology, GO_0042417)

Genes (20):
- ATP7A (ATPase copper transporting alpha)
- COMT (catechol-O-methyltransferase)
- DAO (D-amino acid oxidase)
- DBH (dopamine beta-hydroxylase)
- DDC (dopa decarboxylase)
- DRD1 (dopamine receptor D1)
- DRD2 (dopamine receptor D2)
- DRD3 (dopamine receptor D3)
- GCH1 (GTP cyclohydrolase 1)
- MAOA (monoamine oxidase A)
- MAOB (monoamine oxidase B)
- MOXD1 (monooxygenase DBH like 1)
- PRKN (parkin RBR E3 ubiquitin protein ligase)
- SNCA (synuclein alpha)
- SNCAIP (synuclein alpha interacting protein)
- SULT1A1 (sulfotransferase family 1A member 1)
- SULT1A3 (sulfotransferase family 1A member 3)
- TGFB2 (transforming growth factor beta 2)
- TH (tyrosine hydroxylase)
- TOMT (transmembrane O-methyltransferase)

Link: http://amigo.geneontology.org/amigo/term/GO:0042417
